GO0070373 negative regulation of erk1 and erk2 cascade
Mus musculus, miEAA, miRWalk GO mature

microRNAs (23):
- mmu-miR-15a-5p
- mmu-miR-758-3p
- mmu-miR-301b-3p
- mmu-miR-340-5p
- mmu-miR-206-3p
- mmu-miR-9-5p
- mmu-let-7e
- mmu-let-7e-5p
- mmu-miR-425-5p
- mmu-miR-29c-3p
- mmu-miR-297a-5p
- mmu-miR-145a-5p
- mmu-miR-17-5p
- mmu-miR-19b-3p
- mmu-miR-181a-5p
- mmu-let-7b-5p
- mmu-miR-324-3p
- mmu-miR-133a-3p
- mmu-miR-1a-3p
- mmu-miR-21a-5p
- mmu-miR-362-5p
- mmu-miR-107-3p
- mmu-miR-103-3p
